diphosphoinositol pentakisphosphate kinase activity
Xenopus tropicalis, Gene Ontology annotations

Catalysis of the reaction: ATP + diphospho-1D-myo-inositol-pentakisphosphate = ADP + bis(diphospho)-1D-myo-inositol-tetrakisphosphate. The isomeric configurations of the diphospho-1D-myo-inositol-pentakisphosphate (PP-IP5) and bis(diphospho)-1D-myo-inositol-tetrakisphosphate (bis-PP-IP4) are unknown.

Identifier: GO:0000829
Synonyms: inositol heptakisphosphate kinase activity; PP-IP5 kinase activity
Parent terms: is a phosphotransferase activity, phosphate group as acceptor; is a inositol phosphate kinase activity
Child terms with annotated genes: 5-diphosphoinositol pentakisphosphate 1-kinase activity (2)
Aspect: molecular function
Evidence codes: IEA electronic annotation

Genes annotated directly (2):
- ppip5k1 (diphosphoinositol pentakisphosphate kinase 1): enables, IEA
- ppip5k2 (diphosphoinositol pentakisphosphate kinase 2): enables, IEA
